microRNA set: positive regulation of cAMP-mediated signaling (GO:0043950)
Species: Mus musculus
Database: miEAA, GO Annotations indirect mature

microRNAs (21):
- mmu-miR-466d-5p
- mmu-miR-19b-3p
- mmu-miR-9-5p
- mmu-miR-703
- mmu-miR-329-3p
- mmu-miR-466l-3p
- mmu-miR-466k
- mmu-miR-324-3p
- mmu-miR-17-5p
- mmu-miR-466l-5p
- mmu-miR-466i-3p
- mmu-miR-374c-5p
- mmu-miR-15a-5p
- mmu-miR-7b-5p
- mmu-miR-466i-5p
- mmu-miR-339-3p
- mmu-miR-34b-5p
- mmu-miR-362-3p
- mmu-miR-301b-3p
- mmu-miR-24-3p
- mmu-miR-466f-3p
